Organism: Homo sapiens
Source: miEAA, miRTarBase mature

microRNAs (9):
- hsa-miR-1295b-3p
- hsa-miR-15a-3p
- hsa-miR-30c-2-3p
- hsa-miR-338-3p
- hsa-miR-4480
- hsa-miR-4530
- hsa-miR-4717-5p
- hsa-miR-5704
- hsa-miR-922

microRNA set: TRADD
